Relations of Homo sapiens KRT77 in MSigDB transcription factor motif sets, through Pathway Commons

KRT77 has its expression controlled by FOXA1; GATA6; MEF2A; TEF.